Transcription factor: ZSCAN4 (zinc finger and SCAN domain containing 4)
Species: Homo sapiens
Database: ChEA3 tissue library, lung
Content: genes co-expressed with the factor in samples of this tissue

Co-expressed genes (300):
RP3-455H14.1, RP11-703I16.3, CTD-2299E8.1, CACNA1A, RSKR, OR8B7P, TTC39C, MOGAT3, KLHL30, PPM1N, CH17-39B16.1, LRRC4C, CYCSP35, EEF1A1P31, HTATSF1P1, SLC17A8, SLC26A4, ZNF280B, SHROOM1, RP11-820K3.2, SLC2A4, SSH1, AC000367.1, PCNX2, LYPD4,
RP11-334E6.2, PRCP, CT55, NR6A1, AC013470.6, RSRC1, SLC4A1, KLLN, AC091493.1, RP11-451G4.2, NOG, SLC60A2P1, RP11-324H7.1, ZC2HC1C, U2AF1L4, NEK8, KXD1, LLNLF-187D8.1, SPATA4, ENPP1, FBXL17, RP1-34L19.1, PRAMEF17, TRIM72, WIPF3,
RPL12P40, ZNF268, SDC3, CH17-39B16.5, AMER3, RP13-395E19.2, BAP1, RPS14P4, BROX, PIGX, SP9, ARID3A, MTND5P27, RBM22P2, EMX2, RP5-994D16.11, RBFOX3, SLC35F1, FADS3, COMMD4, SLC30A7, SULT1A1, PLD5, KMT5AP1, RP11-487E1.2,
MEMO1, NKX3-1, RNF122, EFR3B, DCLRE1C, PPARA, RP11-697E2.7, ACVR2A, SPATA17, LRRC37A, SUZ12P1, HNRNPA1P40, SLITRK1, KCNJ3, COMP, DPP6, RP11-1198D22.1, ZNF570, MYADML, THAP5, AL022237.3, ZNF546, RP11-503N18.5, OR7E126P, PDE11A,
RP4-569D19.5, NPM1P11, GCNT4, SCUBE1, RP11-312J18.5, ZNF414, PPIL6, TRIM59, UBTFL8, ACTN4P2, BCDIN3D, ADNP, GBP1P1, ZBTB20, GPR83, PLAG1, AC078899.1, USF1, RP11-123C21.2, RP11-972L6.2, RP11-316M21.9, TRAJ29, OR7E26P, RP1-272E8.1, RPL23AP73,
SPTLC1P5, FGF12, RPL36P2, DCUN1D3, MARVELD3, RP3-412A9.12, LPIN3, RP11-484L7.1, CTD-2302E22.1, TRAJ39, KRT18P51, CDKL1, GDPGP1, SLC9A3P3, BPNT1, ZNG1E, RP11-1084J3.1, RP4-633I8.3, ANKRD13D, METTL16, HMGN1P14, ZNF483, SLC3A1, DR1, PCDHGA10,
GUSBP9, FAM184B, MTHFD2P1, RP4-595K12.1, CCNL1, RP11-173A6.2, GPM6B, GPLD1, ZNF333, MIX23, RP11-480O10.2, FOXD4, FAM124A, SCN2B, HDHD3, TIMM50, TRAJ6, UBTFL11, MIXL1, ZNF66, PER2, CADPS, RP11-1415C14.3, GPR35, GOLGA6L17P,
TRIM41, FAM76A, FAM234B, OSBPL6, RPL7P53, CNKSR2, ZNF320, RPL23AP59, MDGA2, SERPINA11, MIA2, WBP2NL, KIAA1210, ZSWIM1, RRN3P3, MRPS23, ZNF969P, OR7E55P, KRTAP5-4, GNAI2P1, AC136352.2, SLC36A2, RPL23AP30, NPAS3, SFI1,
RP11-27M5.1, RP11-113I24.1, FTLP17, RPL5P10, RP11-296E7.1, BOLA2P3, TIPE1, NOX4, RP4-673D20.6, PDZD7, RP11-175P19.2, RP11-566K19.11, AC096775.2, TNFRSF13C, SEC13P1, PPIAP20, BTBD7P1, RP11-93O17.2, TWIST1, CTD-2547E10.3, FAM110B, NACAP2, SLC25A48, DAW1, ZNF836,
AC093106.4, PCDHB1, DNASE1, RP11-641C17.2, RAB2B, BTBD9, SERAC1, ZNF578, LRRC19, CACNA1E, STK33P1, IL5RA, RAD52, CNR2, CRPPA, BCORP1, MYH7B, CACNG7, DAAM1, RPL39P38, RPL18AP8, ME2, TOX4, NTNG1, AARD,
RP1-228P16.7, RP11-373E16.1, KLHL34, NANOS1, RP11-428P16.2, GRM3, UBTFL9, RP11-386M24.4, FOXO3B, USP27X, CCNC, FAM120A2P, COL19A1, MS4A10, GABBR2, ARHGAP44, SMTNL1, RP4-575N6.2, SYT14, MYOG, SHOX, RP11-462H3.2, RP11-428J1.2, STPG2, STK31,
RHD, RP11-24B13.2, MYL6P5, PDGFA, RP11-810O3.2, GRIN2A, KAT8, RP11-532L16.1, RP11-603B24.1, PRKN, GJD2, SPMIP5, AC008914.1, DPF3, RPL22P11, CRIP1P4, RPS3AP46, BTG4, SEC63P2, ZNF527, FOXP2, PGBD4, CCNB3P1, PCSK6, RP4-791C19.1
